Organism: Homo sapiens
Source: TFLink, small-scale evidence

Targets (12):
- HESX1 (HESX homeobox 1): chromatin immunoprecipitation assay, inferred by curator [GTRD, TRRUST]; PMID 29087512, 18628516, 27924024
- AURKA (aurora kinase A): chromatin immunoprecipitation assay, inferred by curator [GTRD, TRRUST]; PMID 29087512, 27924024, 21047732
- BEST1 (bestrophin 1): chromatin immunoprecipitation assay, inferred by curator [GTRD, TRRUST]; PMID 20530484, 29087512, 27924024, 18849347
- DCT (dopachrome tautomerase): chromatin immunoprecipitation assay, inferred by curator [GTRD, TRRUST]; PMID 29087512, 12559959, 27924024
- POU1F1 (POU class 1 homeobox 1): inferred by curator [TRRUST]; PMID 29087512, 18628516
- IL6 (interleukin 6): chromatin immunoprecipitation assay, inferred by curator [GTRD, TRRUST]; PMID 29087512, 27924024, 21047732
- IGF1 (insulin like growth factor 1): chromatin immunoprecipitation assay, inferred by curator [GTRD, TRRUST]; PMID 29087512, 27924024, 21047732
- CCNG2 (cyclin G2): chromatin immunoprecipitation assay, inferred by curator [GTRD, TRRUST]; PMID 29087512, 27924024, 21047732
- CDC25C (cell division cycle 25C): chromatin immunoprecipitation assay, inferred by curator [GTRD, TRRUST]; PMID 29087512, 27924024, 21047732
- TYR (tyrosinase): chromatin immunoprecipitation assay, inferred by curator [GTRD, ReMap, TRRUST]; PMID 22259223, 29087512, 29126285, 27924024
- RBP3 (retinol binding protein 3): chromatin immunoprecipitation assay, inferred by curator, one hybrid [GTRD, HTRI, TRRUST]; PMID 18628516, 10372988, 29087512, 27924024, 10354480, 22900683
- PAX6 (paired box 6): chromatin immunoprecipitation assay, inferred by curator [GTRD, TRRUST]; PMID 22085933, 29087512, 27924024

Transcription factor: OTX2 (orthodenticle homeobox 2)
